# biliary tract disease

Organism: Homo sapiens
Source: Harmonizome dataset GWASdb SNP-Disease Associations
Set type: disease
Association: gene-disease associations by manual GWAS curation
Measurement: genetic association by data aggregation from genome-wide association and other genetic association studies

Genes (85):
- ABO (ABO, alpha 1-3-N-acetylgalactosaminyltransferase and alpha 1-3-galactosyltransferase)
- MST1 (macrophage stimulating 1)
- WDR70 (WD repeat domain 70)
- LOC100506272
- GPR35 (G protein-coupled receptor 35)
- AK8 (adenylate kinase 8)
- TCF4 (transcription factor 4)
- HPCAL1 (hippocalcin like 1)
- LY86-AS1 (LY86 antisense RNA 1)
- IL2RA (interleukin 2 receptor subunit alpha)
- GAS7 (growth arrest specific 7)
- HDAC7 (histone deacetylase 7)
- ADAMTS13 (ADAM metallopeptidase with thrombospondin type 1 motif 13)
- PLXNA4 (plexin A4)
- PTPRU (protein tyrosine phosphatase receptor type U)
- TMEM117 (transmembrane protein 117)
- MAGI2 (membrane associated guanylate kinase, WW and PDZ domain containing 2)
- VPS26B (VPS26 retromer complex component B)
- MAMDC2 (MAM domain containing 2)
- ITPK1 (inositol-tetrakisphosphate 1-kinase)
- BSPRY (B-box and SPRY domain containing)
- KIRREL3 (kirre like nephrin family adhesion molecule 3)
- LMF1 (lipase maturation factor 1)
- PCBP3 (poly(rC) binding protein 3)
- TNFSF13B (TNF superfamily member 13b)
- ADAMTS17 (ADAM metallopeptidase with thrombospondin type 1 motif 17)
- PLEKHG1 (pleckstrin homology and RhoGEF domain containing G1)
- VWC2L (von Willebrand factor C domain containing 2 like)
- TENM4 (teneurin transmembrane protein 4)
- STAM (signal transducing adaptor molecule)
- NLRP5 (NLR family pyrin domain containing 5)
- PSORS1C1 (psoriasis susceptibility 1 candidate 1)
- ADD3 (adducin 3)
- STK35 (serine/threonine kinase 35)
- TDRD5 (tudor domain containing 5)
- SLC39A11 (solute carrier family 39 member 11)
- ACAD9 (acyl-CoA dehydrogenase family member 9)
- PRKCA (protein kinase C alpha)
- RORA (RAR related orphan receptor A)
- PRKCE (protein kinase C epsilon)
- SLCO3A1 (solute carrier organic anion transporter family member 3A1)
- ERC1 (ELKS/RAB6-interacting/CAST family member 1)
- AJAP1 (adherens junctions associated protein 1)
- TNFRSF11B (TNF receptor superfamily member 11b)
- MTUS2 (microtubule associated scaffold protein 2)
- PDE1A (phosphodiesterase 1A)
- ZPR1 (ZPR1 zinc finger)
- GLDC (glycine decarboxylase)
- LY9 (lymphocyte antigen 9)
- THSD7A (thrombospondin type 1 domain containing 7A)
- KDM4C (lysine demethylase 4C)
- PEX14 (peroxisomal biogenesis factor 14)
- TSC1 (TSC complex subunit 1)
- KLHL29 (kelch like family member 29)
- LRFN2 (leucine rich repeat and fibronectin type III domain containing 2)
- HIBADH (3-hydroxyisobutyrate dehydrogenase)
- AGBL4 (AGBL carboxypeptidase 4)
- PKHD1L1 (PKHD1 like 1)
- CNTN4 (contactin 4)
- LYZL2 (lysozyme like 2)
- GPC6 (glypican 6)
- ONECUT1 (one cut homeobox 1)
- GRID1 (glutamate ionotropic receptor delta type subunit 1)
- ASTN2 (astrotactin 2)
- TTBK1 (tau tubulin kinase 1)
- CEP85 (centrosomal protein 85)
- GALNT18 (polypeptide N-acetylgalactosaminyltransferase 18)
- SDCCAG8 (SHH signaling and ciliogenesis regulator SDCCAG8)
- LMX1B (LIM homeobox transcription factor 1 beta)
- LIPK (lipase family member K)
- ELL (elongation factor for RNA polymerase II)
- CRTAC1 (cartilage acidic protein 1)
- DLGAP2 (DLG associated protein 2)
- ABCC8 (ATP binding cassette subfamily C member 8)
- RBFOX1 (RNA binding fox-1 homolog 1)
- PPFIA2 (PPFI scaffold protein A2)
- CSMD1 (CUB and Sushi multiple domains 1)
- PLPPR1 (phospholipid phosphatase related 1)
- FBXL13 (F-box and leucine rich repeat protein 13)
- HIP1 (huntingtin interacting protein 1)
- FGF14 (fibroblast growth factor 14)
- PTPN13 (protein tyrosine phosphatase non-receptor type 13)
- CSMD2 (CUB and Sushi multiple domains 2)
- ADAM17 (ADAM metallopeptidase domain 17)
- LANCL2 (LanC like glutathione S-transferase 2)

Link: http://jjwanglab.org/gwasdb/gwasdb2/gwasdb2/go_trait/DOID:9741
